COG6 (Saccharomyces cerevisiae): relations recorded in curated interaction databases

COG6 interacts with CCR4 (BioGRID) [PMID 29158339]; COG1 (IntAct/BioGRID) [PMID 15932880, 16429126, 16554755]; COG2 (IntAct/BioGRID) [PMID 11703943, 12006647, 12011112, 15932880, 16429126, 16554755 and 1 more]; COG3 (IntAct/BioGRID) [PMID 12011112, 15932880, 16429126, 16554755, 18467557]; COG4 (IntAct/BioGRID) [PMID 15932880, 16429126, 16554755]; COG5 (IntAct/BioGRID) [PMID 15932880, 16429126, 16554755]; COG7 (IntAct/BioGRID) [PMID 15932880, 16429126, 16554755]; COG8 (IntAct/BioGRID) [PMID 11703943, 15932880, 16429126, 16554755, 18719252]; NAB2 (BioGRID) [PMID 19840948]; NRP1 (IntAct) [PMID 16429126]; SNX4 (IntAct/BioGRID) [PMID 15263065]; SSA1 (IntAct) [PMID 19536198]; SSA2 (IntAct) [PMID 19536198]; VAC14 (BioGRID) [PMID 11283351].
COG6 is in a complex with COG1 (IntAct) [PMID 14681455, 16406524]; COG2 (IntAct) [PMID 14681455, 16406524]; COG3 (IntAct) [PMID 14681455, 16406524]; COG4 (IntAct) [PMID 14681455, 16406524]; COG5 (IntAct) [PMID 14681455, 16406524]; COG7 (IntAct) [PMID 14681455, 16406524]; COG8 (IntAct) [PMID 14681455, 16406524].